Organism: Homo sapiens
Source: miEAA, NPInter mature

microRNAs (46):
- hsa-miR-25-3p
- hsa-miR-761
- hsa-miR-622
- hsa-miR-140-3p
- hsa-miR-320b
- hsa-miR-940
- hsa-miR-320a-3p
- hsa-miR-1827
- hsa-miR-3125
- hsa-miR-320d
- hsa-miR-485-3p
- hsa-miR-20b-3p
- hsa-miR-924
- hsa-miR-138-2-3p
- hsa-miR-320c
- hsa-miR-708-3p
- hsa-miR-548q
- hsa-miR-4429
- hsa-miR-1231
- hsa-miR-223-3p
- hsa-miR-4299
- hsa-miR-593-3p
- hsa-miR-298
- hsa-miR-657
- hsa-miR-3154
- hsa-miR-634
- hsa-miR-873-5p
- hsa-miR-658
- hsa-miR-548l
- hsa-miR-29b-1-5p
- hsa-miR-17-3p
- hsa-miR-219a-2-3p
- hsa-miR-1281
- hsa-miR-4294
- hsa-miR-1205
- hsa-miR-627-5p
- hsa-miR-548t-5p
- hsa-miR-214-3p
- hsa-miR-4314
- hsa-miR-106b-3p
- hsa-miR-3202
- hsa-miR-4325
- hsa-miR-3164
- hsa-miR-675-3p
- hsa-miR-18b-3p
- hsa-miR-3185

microRNA set: SERPING1
